Organism: Mus musculus
Source: Gene Ontology annotations
Aspect: biological process
Evidence codes: ISO sequence orthology

Genes annotated directly (1):
- Tiam1 (T cell lymphoma invasion and metastasis 1): involved in, ISO

GO term: positive regulation of Schwann cell chemotaxis
Any process that activates or increases the frequency, rate or extent of Schwann cell chemotaxis.
Identifier: GO:1904268
Synonyms: up regulation of Schwann cell chemotaxis; up-regulation of Schwann cell chemotaxis; upregulation of Schwann cell chemotaxis
Parent terms: is a positive regulation of chemotaxis; is a positive regulation of Schwann cell migration; is a regulation of Schwann cell chemotaxis
Regulates: positively regulates Schwann cell chemotaxis
